# LINC00689 (long independently transcribed non-coding RNA 689)

Organism: Homo sapiens
Source: LncTarD

Positively regulated targets (1):
- PKM (pyruvate kinase M1/2): Malignant glioma, ceRNA(miR-338-3p), cell proliferation(+);cell invasion(+);cell migration(+);glycolysis(+); PMID 31181442
